glutamate-cysteine ligase regulator activity
Aspergillus nidulans FGSC A4, Gene Ontology annotations

Binds to and modulates the activity of glutamate-cysteine ligase.

Identifier: GO:1990609
Parent terms: is a ligase regulator activity
Aspect: molecular function
Evidence codes: IBA biological aspect of ancestor

Genes annotated directly (1):
- ANIA_02514 (putative gamma-cysteine synthetase regulatory subunit): enables, IBA
